# X-linked deafness 5

Organism: Homo sapiens
Source: Rat Genome Database disease ontology annotations
Evidence codes: EXP inferred from experiment; IAGP association of genotype and phenotype

A neuropathy characterized by childhood onset of auditory neuropathy and later onset of distal sensory impairment due to diffuse peripheral neuropathy that has material basis in hemizygous or homozygous mutation in the AIFM1 gene on chromosome Xq26.1.

Genes annotated directly (2):
- RAB33A (RAB33A, member RAS oncogene family): IAGP from ClinVar PMID:25741868
- AIFM1 (apoptosis inducing factor mitochondria associated 1): EXP from CTD; IAGP from OMIM; IAGP from ClinVar PMID:25741868

Identifier: DOID:0111741
Synonyms: AUNX1; DFNX5; X-linked auditory neuropathy 1 with peripheral sensory neuropathy; X-linked auditory neuropathy with peripheral sensory neuropathy type 1; X-linked deafness 5 with peripheral neuropathy; X-linked HSAN with deafness
Parent terms: is a X-linked nonsyndromic deafness; is a X-linked recessive disease; is a vestibulocochlear nerve disease; is a Auditory Neuropathy
